Organism: Danio rerio
Source: Alliance of Genome Resources disease annotations
Evidence codes: IEA electronic annotation

Associated genes (1):
- atp11c (ATPase phospholipid transporting 11C (ATP11C blood group)): implicated via orthology, IEA based on ATP11C (Hsa)

Disease: X-linked congenital hemolytic anemia
A congenital hemolytic anemia characterized by mild congenital hemolytic anemia without morphologic red cell abnormalities that has material basis in hemizygous mutation in the ATP11C gene on chromosome Xq27.1.
Identifier: DOID:0111846
Synonyms: ATP11C-RELATED CONDITION; HACXL
Parent terms: is a X-linked recessive disease; is a congenital hemolytic anemia
